Organism: Homo sapiens
Source: DGIdb

Targets (47):
- STAT4 (signal transducer and activator of transcription 4): PharmGKB
- SLC15A1 (solute carrier family 15 member 1): PharmGKB
- SREBF1 (sterol regulatory element binding transcription factor 1): PharmGKB
- APOE (apolipoprotein E): PharmGKB
- CXCL5 (C-X-C motif chemokine ligand 5): PharmGKB
- NOS3 (nitric oxide synthase 3): PharmGKB
- CHRNA1 (cholinergic receptor nicotinic alpha 1 subunit): PharmGKB
- ATP2B1 (ATPase plasma membrane Ca2+ transporting 1): PharmGKB
- SUGCT (succinyl-CoA:glutarate-CoA transferase): PharmGKB
- CYP2D6 (cytochrome P450 family 2 subfamily D member 6 (gene/pseudogene)): PharmGKB
- APOC1 (apolipoprotein C1): PharmGKB
- TOMM40 (translocase of outer mitochondrial membrane 40): PharmGKB
- GNB3 (G protein subunit beta 3): PharmGKB
- SLCO2B1 (solute carrier organic anion transporter family member 2B1): PharmGKB
- DMPK (DM1 protein kinase): PharmGKB
- HLA-G (major histocompatibility complex, class I, G): PharmGKB
- HMGCR (3-hydroxy-3-methylglutaryl-CoA reductase): PharmGKB
- CYP2C19 (cytochrome P450 family 2 subfamily C member 19): PharmGKB
- CYP2C9 (cytochrome P450 family 2 subfamily C member 9): PharmGKB
- ADAMTS1 (ADAM metallopeptidase with thrombospondin type 1 motif 1): PharmGKB
- SLC22A6 (solute carrier family 22 member 6): PharmGKB
- LPA (lipoprotein(a)): PharmGKB
- ABCB11 (ATP binding cassette subfamily B member 11): PharmGKB
- SLCO1B3 (solute carrier organic anion transporter family member 1B3): PharmGKB
- UGT1A1 (UDP glucuronosyltransferase family 1 member A1): PharmGKB
- LILRB5 (leukocyte immunoglobulin like receptor B5): PharmGKB
- PCSK9 (proprotein convertase subtilisin/kexin type 9): PharmGKB
- EYS (EGF-like photoreceptor maintenance factor): PharmGKB
- SIK3 (SIK family kinase 3): PharmGKB
- HTR7 (5-hydroxytryptamine receptor 7): PharmGKB
- RYR1 (ryanodine receptor 1): PharmGKB
- ACE (angiotensin I converting enzyme): PharmGKB
- SLCO1A2 (solute carrier organic anion transporter family member 1A2): PharmGKB
- NPC1L1 (NPC1 like intracellular cholesterol transporter 1): PharmGKB
- UGT2B7 (UDP glucuronosyltransferase family 2 member B7): PharmGKB
- PRDM16 (PR/SET domain 16): PharmGKB
- SORT1 (sortilin 1): PharmGKB
- ABCB1 (ATP binding cassette subfamily B member 1): PharmGKB
- UGT1A3 (UDP glucuronosyltransferase family 1 member A3): PharmGKB
- CYP3A5 (cytochrome P450 family 3 subfamily A member 5): PharmGKB
- CYP19A1 (cytochrome P450 family 19 subfamily A member 1): PharmGKB
- CELSR2 (cadherin EGF LAG seven-pass G-type receptor 2): PharmGKB
- CYP2C8 (cytochrome P450 family 2 subfamily C member 8): PharmGKB
- CFAP44 (cilia and flagella associated protein 44): PharmGKB
- ABCC2 (ATP binding cassette subfamily C member 2): PharmGKB
- SLC22A8 (solute carrier family 22 member 8): PharmGKB
- HLA-DRB1 (major histocompatibility complex, class II, DR beta 1): PharmGKB

Compound: hmg coa reductase inhibitors
